Gene list: triamcinolone CTD 00006921
Species: Homo sapiens
Database: Enrichr library DSigDB
Set type: genes related to a drug: targets, kinase assay hits, perturbation signatures and literature links
Resource: http://tanlab.ucdenver.edu/DSigDB/DSigDBv1.0/

Genes (22):
- ABCC1 (ATP binding cassette subfamily C member 1 (ABCC1 blood group))
- ABCG2 (ATP binding cassette subfamily G member 2 (JR blood group))
- AR (androgen receptor)
- CASP9 (caspase 9)
- CCL2 (C-C motif chemokine ligand 2)
- CFTR (CF transmembrane conductance regulator)
- CHRM1 (cholinergic receptor muscarinic 1)
- CHRM5 (cholinergic receptor muscarinic 5)
- CTSL (cathepsin L)
- CYP1A2 (cytochrome P450 family 1 subfamily A member 2)
- CYP2C19 (cytochrome P450 family 2 subfamily C member 19)
- CYP2C9 (cytochrome P450 family 2 subfamily C member 9)
- CYP2D6 (cytochrome P450 family 2 subfamily D member 6 (gene/pseudogene))
- CYP3A4 (cytochrome P450 family 3 subfamily A member 4)
- ESR1 (estrogen receptor 1)
- HPGD (15-hydroxyprostaglandin dehydrogenase)
- NFE2L2 (NFE2 like bZIP transcription factor 2)
- NFKB1 (nuclear factor kappa B subunit 1)
- NR3C1 (nuclear receptor subfamily 3 group C member 1)
- NR3C2 (nuclear receptor subfamily 3 group C member 2)
- POMC (proopiomelanocortin)
- VEGFA (vascular endothelial growth factor A)
